Compound: GMQ
Species: Homo sapiens
Database: Probes & Drugs

Targets (4):
- ASIC3 (acid sensing ion channel subunit 3): activator
- C1S (complement C1s): biochemical pActivity 4.12
- MPO (myeloperoxidase): biochemical pActivity 6.05
- RAD52 (RAD52 DNA repair protein): biochemical pActivity 4.86
